# Breast_Rinehart-Kim00_21genes_MCF7cells

Organism: Homo sapiens
Source: GeneSigDB
Tissue: Breast
Study organism: Human
Platform: Clontech_Atlas_13K
Source paper: PMID 11004666, Table11

Table I. TARGET GENES IDENTIFIED IN MCF-7 BREAST TUMOR CELLS IN RESPONSE TO C-JUN

Genes (19):
BSG, CDKN1A, CDKN2A, DDIT3, FN1, IGFBP2, KRT19, KRT7, MIF, MT3, NINJ1, NME4, RHOD, SERPINE1, SPARC, TGFBI, TIMP1, TRIP6, VIM
